Organism: Mus musculus
Source: Enrichr library MGI Mammalian Phenotype Level 4 2024
Set type: genes associated with a phenotype
Resource: http://www.informatics.jax.org/

Genes (15):
- Bbs5 (Bardet-Biedl syndrome 5)
- Ddr2 (discoidin domain receptor family, member 2)
- Ghrhr (growth hormone releasing hormone receptor)
- Gsx1 (GS homeobox 1)
- Hmx2 (H6 homeobox 2)
- Hmx3 (H6 homeobox 3)
- Insm1 (insulinoma-associated 1)
- Irs2 (insulin receptor substrate 2)
- Mark2 (MAP/microtubule affinity regulating kinase 2)
- Mbd5 (methyl-CpG binding domain protein 5)
- Phf6 (PHD finger protein 6)
- Prl3d1 (prolactin family 3, subfamily d, member 1)
- Ptprs (protein tyrosine phosphatase receptor type S)
- Serp1 (stress-associated endoplasmic reticulum protein 1)
- Slc6a3 (solute carrier family 6 (neurotransmitter transporter, dopamine), member 3)

Set: Small Pituitary Gland MP:0005361
